hindbrain nucleus
Danio rerio, ZFIN single-gene phenotypes, by affected structure or process

Nucleus located within the hindbrain.

Identifier: ZFA:0001658
Parent terms: is a brain nucleus; part of hindbrain
Child terms with annotated genes: facial nerve motor nucleus (26); inferior olive (6); inferior raphe nucleus (1); lateral line sensory nucleus (1); motor nucleus of vagal nerve (11); superior raphe nucleus (3); locus coeruleus (15); abducens motor nucleus (8); nucleus of the medial longitudinal fasciculus medulla oblongata (1); trigeminal motor nucleus (12); raphe nucleus (8)
Aspect: zebrafish anatomy

Genes whose perturbation gives this phenotype (1):
- gabra2a (gamma-aminobutyric acid type A receptor subunit alpha2a): (decreased amount) AB + MO1-gabra2a ZDB-PUB-171113-12

Further genes annotated to more specific terms (69):
fgf8a med12 aldh1a2 kiss1 gmds vangl2 cdnf atp13a2 cyp26a1 reln hdac1 agrn pknox1.1 pals1a npy olig2 rbm7 hoxb1a prkci lama1 cntn2 ints1 disp1 pcdh17 lfng
pitx3 fgfr1a epha4a dscaml1 rest tph2 rras appb pla2g6 gli2a celsr2 prdm12b hmgcrb gsx2 fntb ptf1a mib1 hoxb1b mafba fezf2 pggt1b snap29 prdm13 scrib pink1
gli2b pitpnc1a gli1 phox2a pax2a cyp19a1a chd7 ntrk2b nhsl1b epb41l5 olfm2a prickle1b cep55l fzd3a tfap2a capn1a npc2.1 hrh3 mdga2a
